HIST2H2BE
Homo sapiens, Harmonizome dataset Pathway Commons Protein-Protein Interactions

histone cluster 2, H2be. Histones are basic nuclear proteins that are responsible for the nucleosome structure of the chromosomal fiber in eukaryotes. Two molecules of each of the four core histones (H2A, H2B, H3, and H4) form an octamer, around which approximately 146 bp of DNA is wrapped in repeating units, called nucleosomes. The linker histone, H1, interacts with linker DNA between nucleosomes and functions in the compaction of chromatin into higher order structures. This gene encodes a member of the histone H2B family, and generates two transcripts through the use of the conserved stem-loop termination motif, and the polyA addition motif. The protein has antibacterial and antifungal antimicrobial activity. [provided by RefSeq, Dec 2014] (NCBI Entrez Gene Database, 8349)

Link: http://www.ncbi.nlm.nih.gov/gene/8349
Set type: interacting protein
Association: protein-protein associations from low-throughput or high-throughput protein-protein interaction data
Measurement: association by data aggregation

Genes (1150):
HMG20B, XRN2, POLR1A, RAB39A, C1QBP, NOC3L, RPS25, WDR11, H2AZ2, GMPS, RBM39, IQGAP2, PTMA, PCBD1, TSPY1, AMPD1, C8orf33, USP34, RPL36A, SMARCC2, ARNT, ITCH, PRKAA1, EIF5A, RPL24,
NUCLEOLIN, SKIC3, AGL, ASH2L, VRK1, PARP10, LIN7A, TF, KRT14, SIRT1, WDR45B, ENY2, DLD, NOM1, PIK3R3, SART1, ANXA2, PCCA, KRT33B, KRT1, TPI1, MAP1LC3A, BCLAF1, SERPINB3, GABARAPL2,
PRH2, ATXN2L, HARS1, KRT78, RPLP0, NIF3L1, RPS13, H2BC18, NSMAF, SMARCA5, DSP, STK4, DDX5, SNRPD1, NUP210, DNAJC7, ATG3, PCBP1, DNAJB1, NEK1, PRPF19, XRCC5, RPS14, CDSN, ZCCHC8,
BRMS1, MTAP, NUFIP2, DSG1, RAB15, MAP4, SAMHD1, YTHDF2, TAGLN2, AGO2, NUDT21, ZNF362, DDX6, MRPL12, GTF3C3, RNF8, RLF, RPL22, STAU1, RBM3, SAFB, UNC80, MSL2, SRP9, GART,
CPSF1, YWHAH, RPL13AP3, MBD3, RBM34, AHSA1, AAMP, RPL26, PRMT1, RPS4X, AGO3, TBC1D2B, RNF168, HADHB, H2AC13, MTPN, UBA52, HNRNPCL1, CCT6A, KRT6B, PLOD3, EIF6, RPL10A, MND1, TCEAL1,
PRMT6, BCL9, POF1B, RPL31, RPS5, FAU, KRT3, DDB2, DNMT1, ATP5F1B, MIB2, BAG4, BYSL, PYGO2, PRDX2, YWHAZ, NXF1, DDX24, HDAC10, DNTTIP2, H2BC9, MRPL17, MRGBP, MSH6, H1-2,
SUMO3, AHCY, ZNF462, UBC, RUVBL2, SRSF7, NEDD8, MARS1, TEX15, LSM2, PEBP1, H2BC14, HNRNPA2B1, CBR3, SRP14, GAR1, SEC24A, RPL18, SRSF9, IQSEC1, TEFM, GCN1, PACS1, TAF1B, ALDOC,
SAP30BP, NCOR2, HDAC2, WWP2, LUC7L2, OGT, UBA5, CYP4Z2P, DHX57, USP15, ARID4A, HSP90AB1, TOP1, ZRANB2, HSPH1, RANBP6, ALB, SPTAN1, TUBA1C, PRKDC, AHNAK, FUS, ALYREF, HSPA4L, ZNF592,
RPL26L1, CSNK2A2, RPL18A, RPS3, WDR33, AGO1, EEF1A1, RPL10, PELP1, HNRNPD, YWHAG, BRCA1, H2BC5, MAX, DDA1, WDR6, HYOU1, ALDH1B1, RAB1A, HPRT1, SUMO2, PPP1CB, UBR5, ZNF510, KMT5A,
KDM1A, PRAME, GRB2, SUV39H1, RACK1, TENM3, MAPK14, RPL7, DDX17, KRT24, HSPA5, MYL6, IARS1, CMAS, SSRP1, TMED10, HLA-B, DSG4, HNRNPK, RPS24, RPL23, RCC1, WEE1, SUMO1, RPL14,
EWSR1, CHTOP, HSPD1, ERH, NEFH, NPM1, CBX6, TMEM160, SUPT16H, DOCK7, RPL34, NUDT1, GFAP, HNRNPA3, RTCB, SUPT4H1, CENPA, HNRNPL, RRS1, DHX15, CHD2, RPL6, TIMM50, PSME3, G3BP1,
EIF3H, USP11, ACTB, BORCS7, ANXA7, SNRPF, POLR2E, PWP1, RFC4, NCAPD3, STRAP, TAF15, EZH2, EDC4, TMED7, TUBA3C, PPP3CB, RPL13, SRSF1, FBXO25, PDXK, CHFR, ZNF768, MRPS23, ELAVL1,
SRSF6, CLTCL1, HNRNPH3, MYH10, RPS7, BAZ1B, SSBP1, ATP5PO, RNF20, FASN, PABPC1, BRD7, H3-4, GNB2, SMURF1, TTBK2, CLTC, TUT4, CTPS1, TCF7L2, RPS10, UPF1, VDAC2, PHB1, SERPINB2,
MST1, RAG1, PURA, RPS18, CHD4, EXOSC10, RPL17, EZR, DYRK2, LGMN, FNTA, EXOSC9, KRT71, EFTUD2, ANXA1, CUL4B, SART3, EEF1B2, BCAS2, HNRNPC, KARS1, MAMDC2, RPL15, MYBBP1A, GZMA,
NEK9, F7, RPL36AL, DKC1, EIF4A1, NFKB1, UBE2A, UBE2M, SNRPB, ACACA, QPCT, FLCN, RPL27A, NQO2, CSTB, PUF60, SRSF5, FAM120C, DHX30, SLK, RBM28, ARG1, RTRAF, THOC6, HIRA,
MTHFD1, HP1BP3, G3BP2, FAM91A1, RPL11, PSPC1, ANK2, RBM15B, MYH9, PCNA, EHMT1, RBBP7, RAB3GAP2, THRAP3, KPNA2, ATP1A2, MAP1A, SLC25A5, TNPO1, KRT6C, DOK7, RUVBL1, ATP5MG, RPS2, TRIM28,
EXOSC1, KRT2, BRD2, CFL1, CKB, MAP7D1, HSPA1L, H1-1, MOV10, DNAJC10, NEDD4, BCKDHA, ALDH9A1, MEN1, TGM2, BEND3, BRIX1, LETM2, IRGQ, RPL8, EIF3M, SNRPC, RCBTB1, TUBB2A, ATP6V1G2,
SRPX, SFPQ, PSMA6, ACTA2, DARS1, FLNC, LATS2, PYGL, RFC1, POLDIP2, KRT80, GMDS, RPS17, PIK3CB, KAT5, POLR2A, MAPKAPK3, SIN3B, ACTG2, MCAT, H1-10, RPL30, IGHM, NCOR1, DEK,
PPP2CA, HSPA8, RPS27L, SLC25A3, KRT27, PDHB, DDB1, MYCBP2, CDK4, CSNK2B, PIK3R1, SQSTM1, SEC24B, SSB, NACA, RASSF1, PABPC4, RCN2, ENO1, KDM6B, PRPF39, WDR62, H2AC7, AAK1, RBM14,
CTSD, PRPF38B, ZNF174, HNRNPUL1, DYNC1LI1, DSC2, SEC23A, NCAPH2, TBC1D15, GRSF1, IL7R, CLINT1, CTNNB1, S100A16, ATXN7L3, PLEC, NBR1, ACADM, TICAM2, ILF2, CCNB1, PRPF6, PPP1CC, SMURF2, CREBBP,
H2AC4, ARHGEF4, EEF2, PIP, ATG4A, TNRC6B, PABPN1, AIRE, NOP2, TARS1, H2BC12, GATAD2A, HBA2, SMARCA4, HDAC8, NIPSNAP2, PRDX6, MCCC1, RPL35A, UBR4, OBSL1, TCP1, WDR5, RNF40, GMPPA,
RPL12, DYNLL1, PPP2R1A, CCT8, SRSF3, GM2A, FAF1, PPP1CA, CHD3, FLNB, PPA1, TUFM, PRKAG1, KRT76, CNN3, H2BC17, SRSF11, DDX20, SEC61A1, RSBN1, PGK1, RFC2, IRS4, NASP, CAD,
LLGL1, RPS6KA5, HDAC1, SAP18, CALR, HSPA9, PSMC4, MYO1B, HNRNPH2, H2AC12, DDX3Y, SUDS3, DOK1, RPF2, SMARCC1, YWHAE, VIM, YLPM1, PCCB, GRPEL1, PEF1, GTF2I, RPL19, EXOSC4, SET,
ALPP, ALDH2, GYS1, PHF21A, KEAP1, MAPK11, BLOC1S1, SYNCRIP, LARP1, RANBP2, CSNK2A1, XRCC6, ATF2, CALML5, RPS11, KHSRP, RPS27A, FLG2, NAP1L4, ILF3, TRA2A, RPS6, EXOSC3, DLAT, ECH1,
KBTBD6, SPTBN1, KRT85, HSP90AA1, RPS26, KRT35, RPL23A, HNRNPM, HNRNPA1, LDHA, H1-0, IL33, ZMYND11, RBM12B, SNRPA, PIK3R2, ALDH18A1, CDC5L, NUP88, KYAT3, TSR1, BCKDK, H2BC15, CKAP4, EBNA1BP2,
CLIC1, SIRT7, ASCC3, RAB11FIP5, SEC23B, ADAR, HNRNPF, RPL7A, EMG1, EEF1G, RAB33B, NAP1L1, SERBP1, RBM33, INO80B, DCAF1, H2AC25, TMED2, CSTA, RBBP4, CDK9, U2AF1, IQCB1, S100A9, MTA3,
RPL37A, AKT1, PPP1R10, RPL36, ZSWIM7, S100A11, HSD17B4, SIN3A, TIAL1, MDM2, FLNA, DDX27, KRT9, H3C2, HSDL2, SAP30L, ANP32B, HNRNPA1L2, ZC3HAV1L, MORF4L1, RPN1, C18orf32, RPS8, SFN, HNRNPH1,
RPL13A, PHB2, PDIA3, HSPE1, PBXIP1, RPL3, LOX, IGKV1-5, LGALS3BP, SNRPE, HNRNPA0, KRT16, HSD17B10, UBB, CCT5, HADHA, MYC, MEIS1, LANCL1, PRRC2C, MCM5, PDCD6, SERPINB13, TBL1XR1, F8,
SRSF4, HNRNPR, IGF2BP1, H2BC12L, EIF3I, ACTBL2, RRP8, RPL7L1, PBRM1, ATXN7, HNRNPDL, H2BC1, SRRT, MTA1, U2SURP, SKIC8, H2BC3, RCC2, RPS12, GPS2, GSN, USP12, COPS5, ATG16L1, PKM,
AIFM1, KHDRBS1, DHX36, MIF, GYG1, WWP1, STOM, TRIM11, E2F1, EIF2A, RNPS1, LEF1, SCN1A, FOXK2, EIF5A2, EIF3E, SMC2, GUCY2F, DAZAP1, PRKCZ, TFG, MRPS14, PSMC3, RPL5, EP300,
IGF2BP3, SNRNP70, RPL38, AURKB, TRIM41, DHX9, RPL32, GPC6, RAD51C, KAT2A, UBTF, TRIM21, YWHAQ, KLHL12, BUB3, LGALS7B, HSP90AB2P, SMC1A, EEF1A1P5, USP7, H2BC7, PRKAR2A, GPI, PRPH, ATR,
GABARAP, H3C15, RPL21, CAT, PFN2, RBMXL2, TRRAP, USP22, HNRNPAB, DNAAF4, RPLP2, MDH2, PDCD6IP, EHMT2, LDHB, FTSJ3, ACOX1, EPDR1, USP49, BCL2L2-PABPN1, ARID4B, MYL12A, LMNA, MRPS28, PLS3,
PTBP1, H2AC6, DYNC1H1, SLC25A13, RPS9, SMARCB1, KCNH2, PIAS1, DDX3X, PFN1, CPSF6, RPL10L, EIF2AK2, H3-3A, FYCO1, ATP5F1C, CYP2C8, PML, MAT2A, RFC5, GLA, PDIA6, ARID1B, KRT75, NIPSNAP1,
CENPV, BCL9L, ZNF687, PRDX4, SMAD6, APOBEC3B, NONO, USP46, IGF2BP2, CDK1, RBAK, CHCHD2, TMC1, EPPK1, PARP3, NCOA7, CUL1, OGDH, PRPF8, GAPDH, EIF3F, IGHG2, TECR, TBL1X, STK3,
MTREX, HNRNPU, FBL, RANGAP1, RPL28, LTV1, HDAC3, RNF169, LYAR, NISCH, KRT10, H2BC13, ZC3H4, SAP130, PSMB5, KRT77, LRPAP1, TGM1, H2AB3, MRPS35, KRT13, COPB1, POLR2H, PRKRA, DZIP3,
U2AF2, H2BC26, PIAS2, TARDBP, SNRNP27, DPF2, TCF20, SAP30, YBEY, MRPS22, NUDT16L1, REST, JUP, MCM3, FTO, HNRNPUL2, YAE1, MTA2, SLC25A6, CCT2, DNMT3B, P4HB, PPIA, WDFY3, LRRC15,
PCBP2, GADD45A, POLR2C, SNRPD2, RBBP5, PGAM2, H1-5, MECP2, TSLIG3A, DCD, HSPA6, RBM15, STIP1, RPL4, DLST, TMED9, MCCC2, BORCS5, MAP4K4, MPP2, NCBP1, YWHAB, MSL1, KRT31, EIF3A,
DAP3, PCMT1, HSPA1B, NME1, GSTP1, PLOD1, CLK3, RNMT, NIP7, ATG7, GNL3, UBE2O, TCF7, SEC24C, DDX21, SSR4, SDHB, ADARB2, YTHDC2, SNRPD3, WDR77, HSP90AA2P, RBM22, EXOSC2, RDX,
SRSF2, RBM4B, ATP1A1, CARM1, EED, CUL3, DDOST, ZNF106, RPS15A, PAICS, TMED1, MAP1S, TEX10, ATG4B, DNAJA1, HELZ, UIMC1, EIF3CL, DDX1, CIZ1, LALBA, S100A8, PGGT1B, DENND3, GPC4,
KRT6A, PRMT5, RPL27, SF3B1, RAB7A, KMT2D, IMPDH2, POFUT2, ARID5B, OAT, GTPBP4, TSR2, UBE2L3, CDK2, POTEE, RPLP1, NAE1, COA6, SRRM2, TUBB, CCT4, PYGO1, NKRF, ERCC4, SF3B4,
TUBB1, EEF1A2, FNIP1, ATRX, DYNC2H1, CCT7, SLC25A4, H2AC14, ATXN2, GABARAPL1, SF3B3, STBD1, PRPF3, EPRS1, H4C6, TXN, PSMB2, MTHFD1L, USP9X, ALDH3A2, PRDX3, CIRBP, CHD8, CUL4A, HDGF,
CBS, CAPZB, BAZ2A, RASSF5, YBX1, RSL1D1, KPNA1, TAF1, CUL5, SAFB2, TUBA4A, POTEF, CUL2, PLRG1, ZNF317, SF3A1, GARS1, PARP12, PKP1, RPTN, RAE1, SNRNP200, H1-3, SDHA, H2AX,
DGAT2L7P, H2BC11, DUT, RRP1, NCAPG2, ENO2, CRKL, PRDM9, EIF4EBP3, TAF1A, RPS23, SRSF10, KRT82, CHD1L, SNRPG, KRT4, HSPA7, RPL29, TGM3, MCM4, CAPZA1, RO60, SUZ12, COXFA4, GRWD1,
HSPB1, CANX, CTSA, RPSA, MRPS11, ANP32A, TRAP1, HSP90B1, RB1, HAT1, ACTN1, FOXK1, PSMB1, H2AJ, SERPINH1, HSPA4, HIPK2, PIK3CA, YBX3, ZSCAN12, PAIP2, GATAD2B, RPS3A, TUBB4B, IPO5,
PRDX1, RPS20, ATP5F1A, MATR3, RBMX, MAP1B, RPS19, PPP2R2B, HACD3, H2AC20, ANXA4, KRT5, PRKCI, MORF4L2, NCOA5, CCT3, H2AC19, KRT17, RBBP6, STRBP, TPR, HIRIP3, TUBA1A, ANKFY1, TIA1,
DHX8, RALY, SERPINB4, AZGP1, RPS16, PSMC3IP, ZNF638, DNMT3L, ACAT1, LRRC47, TRIM45, PHGDH, CAND1, RREB1, RPL35, VSIG8, ARF1, ZNF326, VTN, BEND5, TCF7L1, WBP2, NUP214, FAM151B, RCOR1
